# Zfp493 (zinc finger protein 493)

Organism: Mus musculus
Source: DoRothEA, low-confidence levels D and E
Confidence scale: A (highest, curated) to E (lowest, predicted from motifs or co-expression)

Confidence E, positive mode of regulation (142):
- Lias (lipoic acid synthetase)
- Ntpcr (nucleoside-triphosphatase, cancer-related)
- Asf1a (anti-silencing function 1A histone chaperone)
- Setdb2 (SET domain, bifurcated 2)
- Eri2 (exoribonuclease 2)
- Rmi1 (RecQ mediated genome instability 1)
- Zfp850 (zinc finger protein 850)
- Ptgr3 (prostaglandin reductase 3)
- Msh2 (mutS homolog 2)
- Tmem232 (transmembrane protein 232)
- Kbtbd6 (kelch repeat and BTB (POZ) domain containing 6)
- Mppe1 (metallophosphoesterase 1)
- Slc35e3 (solute carrier family 35, member E3)
- Nudt13 (nudix hydrolase 13)
- Irak1bp1 (interleukin-1 receptor-associated kinase 1 binding protein 1)
- Hdhd2 (haloacid dehalogenase-like hydrolase domain containing 2)
- Zfp14 (zinc finger protein 14)
- Zfp606 (zinc finger protein 606)
- Ipp (IAP promoted placental gene)
- Bkgd (beta-keto-L-gulonate decarboxylase)
- Dhfr (dihydrofolate reductase)
- Brox (BRO1 domain and CAAX motif containing)
- Lhx4 (LIM homeobox protein 4)
- Ift70a1 (intraflagellar transport 70A1)
- Skida1 (SKI/DACH domain containing 1)
- Dusp19 (dual specificity phosphatase 19)
- Ehhadh (enoyl-Coenzyme A, hydratase/3-hydroxyacyl Coenzyme A dehydrogenase)
- Tfcp2 (transcription factor CP2)
- Dus4l (dihydrouridine synthase 4 like)
- Wdr5b (WD repeat domain 5B)
- Zfp420 (zinc finger protein 420)
- Sall2 (spalt like transcription factor 2)
- Mettl15 (methyltransferase like 15)
- Rsph3a (radial spoke 3A homolog (Chlamydomonas))
- Nubpl (nucleotide binding protein-like)
- C2cd5 (C2 calcium-dependent domain containing 5)
- L2hgdh (L-2-hydroxyglutarate dehydrogenase)
- Igf1r (insulin-like growth factor I receptor)
- Haus3 (HAUS augmin-like complex, subunit 3)
- Ift70a2 (intraflagellar transport 70A2)
- Efcab11 (EF-hand calcium binding domain 11)
- Senp8 (SUMO peptidase family member, NEDD8 specific)
- Vps52 (VPS52 GARP complex subunit)
- Map10 (microtubule-associated protein 10)
- Smarca2 (SWI/SNF related BAF chromatin remodeling complex subunit ATPase 2)
- Vps50 (VPS50 EARP/GARPII complex subunit)
- Lancl1 (LanC (bacterial lantibiotic synthetase component C)-like 1)
- Lyrm7 (LYR motif containing 7)
- Tnrc6b (trinucleotide repeat containing 6b)
- Dis3l (DIS3 like exosome 3'-5' exoribonuclease)
- Osgepl1 (O-sialoglycoprotein endopeptidase-like 1)
- Nicn1 (nicolin 1)
- Togaram1 (TOG array regulator of axonemal microtubules 1)
- Zbtb14 (zinc finger and BTB domain containing 14)
- Zmym4 (zinc finger, MYM-type 4)
- Tceanc2 (transcription elongation factor A (SII) N-terminal and central domain containing 2)
- Casp8ap2 (caspase 8 associated protein 2)
- Zfp78 (zinc finger protein 78)
- Nudt12 (nudix hydrolase 12)
- Primpol (primase and polymerase (DNA-directed))
- 5730455P16Rik (RIKEN cDNA 5730455P16 gene)
- Mtres1 (mitochondrial transcription rescue factor 1)
- Ptcd2 (pentatricopeptide repeat domain 2)
- Zfp60 (zinc finger protein 60)
- Krit1 (KRIT1, ankyrin repeat containing)
- Zmym1 (zinc finger, MYM domain containing 1)
- Aasdh (aminoadipate-semialdehyde dehydrogenase)
- Cbr4 (carbonyl reductase 4)
- Atf7ip (activating transcription factor 7 interacting protein)
- Zfp953 (zinc finger protein 953)
- Erlin2 (ER lipid raft associated 2)
- Rnf180 (ring finger protein 180)
- Smc2 (structural maintenance of chromosomes 2)
- Wdr31 (WD repeat domain 31)
- Pxmp4 (peroxisomal membrane protein 4)
- Slx4ip (SLX4 interacting protein)
- Fam47e (family with sequence similarity 47, member E)
- Akap3 (A kinase anchor protein 3)
- Cetn3 (centrin 3)
- Zfp59 (zinc finger protein 59)
- Etfbkmt (electron transfer flavoprotein beta subunit lysine methyltransferase)
- Usp51 (ubiquitin specific protease 51)
- Zfp595 (zinc finger protein 595)
- Yipf4 (Yip1 domain family, member 4)
- Kbtbd7 (kelch repeat and BTB (POZ) domain containing 7)
- Orc4 (origin recognition complex, subunit 4)
- Zfp62 (zinc finger protein 62)
- Mblac2 (metallo-beta-lactamase domain containing 2)
- Ift70b (intraflagellar transport 70B)
- Spg11 (SPG11, spatacsin vesicle trafficking associated)
- Zfp607a (zinc finger protein 607A)
- Pcbd2 (pterin 4 alpha carbinolamine dehydratase/dimerization cofactor of hepatocyte nuclear factor 1 alpha (TCF1) 2)
- Sirt5 (sirtuin 5)
- Nvl (nuclear VCP-like)
- Zfp738 (zinc finger protein 738)
- Scrn3 (secernin 3)
- Hfe (homeostatic iron regulator)
- Cep192 (centrosomal protein 192)
- Zfp626 (zinc finger protein 626)
- Gopc (golgi associated PDZ and coiled-coil motif containing)
- Zfp457 (zinc finger protein 457)
- Triqk (triple QxxK/R motif containing)
- Pter (phosphotriesterase related)
- Rnf170 (ring finger protein 170)
- Mapkapk2 (MAP kinase-activated protein kinase 2)
- Efcab7 (EF-hand calcium binding domain 7)
- Slc24a1 (solute carrier family 24 (sodium/potassium/calcium exchanger), member 1)
- Impact (impact, RWD domain protein)
- Slc12a6 (solute carrier family 12, member 6)
- Isca2 (iron-sulfur cluster assembly 2)
- Zfp607b (zinc finger protein 607B)
- Abhd10 (abhydrolase domain containing 10)
- Pigv (phosphatidylinositol glycan anchor biosynthesis, class V)
- Dbt (dihydrolipoamide branched chain transacylase E2)
- Mtnap1 (mitochondrial nucleoid associated protein 1)
- Arv1 (ARV1 homolog, fatty acid homeostasis modulator)
- Pla2g12a (phospholipase A2, group XIIA)
- Rsph3b (radial spoke 3B homolog (Chlamydomonas))
- Bbs10 (Bardet-Biedl syndrome 10)
- Carf (calcium response factor)
- Thnsl1 (threonine synthase-like 1 (bacterial))
- Trmt1l (tRNA methyltransferase 1 like)
- Crot (carnitine O-octanoyltransferase)
- Mrps14 (mitochondrial ribosomal protein S14)
- Kdm4a (lysine (K)-specific demethylase 4A)
- Zfp974 (zinc finger protein 974)
- Dpy19l4 (dpy-19 like 4)
- Usf3 (upstream transcription factor family member 3)
- Synj2bp (synaptojanin 2 binding protein)
- Nudt6 (nudix hydrolase 6)
- Dema1 (DPM1 ER membrane anchor 1)
- Ermardl2 (ER membrane associated RNA degradation like 2)
- Zfp623 (zinc finger protein 623)
- Pex12 (peroxisomal biogenesis factor 12)
- Ermard (ER membrane associated RNA degradation)
- Cxxc4 (CXXC finger 4)
- Napepld (N-acyl phosphatidylethanolamine phospholipase D)
- Zmynd12 (zinc finger, MYND domain containing 12)
- Tmem144 (transmembrane protein 144)
- Krcc1 (lysine-rich coiled-coil 1)
- Rpap2 (RNA polymerase II associated protein 2)
- Zfp30 (zinc finger protein 30)
